Relations of Homo sapiens PTMS in curated interaction databases, through Pathway Commons

PTMS interacts with ACTC1 (BioGRID) [PMID 30890647]; ADSS2 (BioGRID) [PMID 22863883]; AGRN (BioGRID) [PMID 29872149]; AKT3 (IntAct/BioGRID) [PMID 32707033]; ANP32A (BioGRID) [PMID 24981860]; ANP32B (BioGRID) [PMID 24981860]; ANXA5 (BioGRID) [PMID 24981860]; APP (BioGRID) [PMID 21832049]; ATP5IF1 (BioGRID) [PMID 24981860]; BASP1 (BioGRID) [PMID 24981860]; BRAF (IntAct/BioGRID) [PMID 32707033]; CALM1 (BioGRID) [PMID 24981860]; CALM2 (BioGRID) [PMID 24981860]; CALM3 (BioGRID) [PMID 24981860]; CALR (BioGRID) [PMID 24981860]; CBX3 (BioGRID) [PMID 22863883]; CLNS1A (BioGRID) [PMID 22939629]; CREBBP (BioGRID) [PMID 16150697]; DCK (BioGRID) [PMID 22863883]; DDX39B (BioGRID) [PMID 24981860]; DSTN (BioGRID) [PMID 22939629]; EIF6 (BioGRID) [PMID 24981860]; EP300 (BioGRID) [PMID 16150697]; EZH2 (BioGRID) [PMID 36517590]; FKBP3 (BioGRID) [PMID 24981860].
PTMS interacts with FOXQ1 (IntAct/BioGRID) [PMID 35140242]; GET4 (IntAct/HPRD) [PMID 16169070]; HMGB2 (BioGRID) [PMID 24981860]; HMGN1 (BioGRID) [PMID 24981860]; HSPD1 (BioGRID) [PMID 22863883]; HSPE1 (BioGRID) [PMID 22863883, 24981860]; IDH1 (BioGRID) [PMID 22863883]; IQCJ-SCHIP1 (BioGRID) [PMID 20195357]; KIAA1549 (BioGRID) [PMID 32707033]; KLF15 (IntAct/BioGRID) [PMID 35140242]; LAGE3 (BioGRID) [PMID 22939629]; MAPT (IntAct) [PMID 35063084]; MARCKS (BioGRID) [PMID 24981860]; MIF (BioGRID) [PMID 24981860]; MYB (IntAct) [PMID 20195357]; NACA (BioGRID) [PMID 24981860]; NEDD4 (IntAct/BioGRID) [PMID 24981860]; NKX3-1 (BioGRID) [PMID 18816836]; NR3C1 (BioGRID/HPRD) [PMID 10601862, 16150697, 31182584]; NUBP2 (BioGRID) [PMID 22939629]; NUDCD2 (BioGRID) [PMID 22939629]; OR2C1 (BioGRID) [PMID 24981860]; OXCT1 (BioGRID) [PMID 22863883]; PARK7 (BioGRID) [PMID 24981860]; PARP2 (IntAct) [PMID 21812934].
PTMS interacts with PDIA3 (BioGRID) [PMID 24981860]; PDIA4 (BioGRID) [PMID 24981860]; PEBP1 (BioGRID) [PMID 24981860]; PFN1 (BioGRID) [PMID 24981860]; PGAM1 (BioGRID) [PMID 24981860]; PGK1 (BioGRID) [PMID 24981860]; PHPT1 (BioGRID) [PMID 22939629]; PPIB (BioGRID) [PMID 24981860]; PRDX3 (BioGRID) [PMID 24981860]; PRDX5 (BioGRID) [PMID 22939629]; PRKCSH (BioGRID) [PMID 24981860]; PSIP1 (BioGRID) [PMID 24981860]; PTMA (BioGRID) [PMID 22939629, 24981860]; RBBP7 (BioGRID) [PMID 22863883]; RBM8A (BioGRID) [PMID 24981860]; RIGI (BioGRID) [PMID 32513696]; RPRD1B (BioGRID) [PMID 24981860]; RXRB (IntAct/BioGRID) [PMID 20195357]; SCHIP1 (IntAct/BioGRID) [PMID 20195357]; SDCBP2 (IntAct/BioGRID) [PMID 25416956, 31515488]; SMAD2 (IntAct/BioGRID) [PMID 20195357]; SOD1 (IntAct/BioGRID) [PMID 24981860, 29128334]; STMN1 (BioGRID) [PMID 24981860]; SUMO2 (BioGRID) [PMID 24981860]; TAL1 (IntAct/BioGRID) [PMID 35140242].
PTMS interacts with TALDO1 (BioGRID) [PMID 22863883]; THOP1 (BioGRID) [PMID 22863883]; TKT (BioGRID) [PMID 24981860]; TPM3 (BioGRID) [PMID 24981860]; TRIM24 (IntAct/BioGRID) [PMID 24981860]; TRIM25 (BioGRID) [PMID 29117863]; TRIM67 (BioGRID) [PMID 36215168]; WDR1 (BioGRID) [PMID 22863883]; YWHAB (BioGRID) [PMID 24981860]; ZNF24 (IntAct) [PMID 20195357]; ZRANB1 (BioGRID) [PMID 35944360].